Organism: Homo sapiens
Source: Harmonizome dataset ChEA Transcription Factor Targets
Set type: transcription factor
Association: target gene-transcription factor associations from low-throughput or high-throughput transcription factor functional studies
Measurement: association by data aggregation

Genes (314):
BZW1, PPM1D, MAF, DYNC2I1, LOXL2, DNASE1, MAP1LC3B, RASEF, SEMA4B, GPR135, ZNF19, GJA1, SLC37A3, ZNF395, EMP3, FEM1C, PARN, BLCAP, SCD, GOLGA1, TRIOBP, DNAJB6, PPP1R14B, WSB1, OXSR1,
TPD52, RNF126, KLHDC4, RSBN1, P4HA2, NCOA3, DAPK2, SLC38A2, TM2D3, FNTB, LRP1, PARD6B, RAD51B, PFKFB3, PPP1CB, PPP2R1A, OTUD7B, GAPDH, ZNF407, NTHL1, CYP1B1, ODR4, NFKB2, ADM, BUD23,
PPP1R13L, PDGFB, CTDSP1, N4BP3, PEDS1, FOS, PFKFB4, DDX50, NAV1, FAM110C, DDIT4, UTRN, ALDOC, KDM3A, RNF19A, SNAPC3, BHLHE40, CLN5, NARF, MBTPS1, TFRC, MPI, NIBAN2, SLC6A19, C1D,
BCCIP, CCNL1, HACL2, ERRFI1, PPP1R21, SPAG4, CA9, LINC01011, HILPDA, HEY1, CRKL, CDC73, VRK1, VDAC1, SERTAD2, CCN4, TSC22D2, DHCR7, BMP4, PKP2, PFKL, MTCH2, RDH11, TMEM88, PKM,
MAML1, SLC31A1, NUP210, GPI, C2orf42, HDHD5, TPCN2, SLC8A3, KRT80, ARRDC3, AKAP10, UNKL, LINC00574, CLK3, ALDOA, PNMA2, AKR1E2, ATP9A, BRK1, SPRY1, TMEM183A, FAM162A, SAP30, SLC2A1, KMT2E,
DAZL, NECTIN4, C1orf116, DHRS13, ARID1B, SMC2, GRB10, NOP53, ZFP36L1, KLF10, GDF15, ZNF331, CIART, RIT1, KLRF1, BCL2L2, SRSF3, RAB6A, GPR37L1, PNPO, DAB2IP, VGLL4, KXD1, SLC9A9, SUMF1,
UPK1B, IBA57, CLIC6, SIAH2, MDGA2, UBA6, SLC67A1-AS, SLC28A1, DAAM1, LINC02912, ELF3, RAPGEF6, HK2, KDM4B, IRX1, ELL2, SNAPC1, EMSY, MRPL14, BCAS4, MSANTD3, NR4A2, TMEM45B, PTPRB, AHNAK,
KRT19, KCNMA1, NOL3, HTR5A, PTPRN, TMEM94, TMEM18, EGFR, PTPRM, DPT, NAMPT, TMEM45A, S100A10, JMJD6, CUX1, MAFK, TFF1, DNM2, STC2, DYNLL1, NT5DC1, ALOXE3, ZFAT, ITGA5, UBE2V2,
PLOD2, SEC61G, GBE1, SLA, SSUH2, MAX, VKORC1, MRPS18A, AKAP12, WDR89, POU2F1, CGA, ZC3HAV1L, LONP1, LDHA, INHBA, PXDN, SCARB1, TNS1, EGLN3, KDM5B, KDM4C, FBXO42, ENO1, MARCHF10,
CLDN14, ANKRD37, CAV1, P4HA1, RAP1GAP2, DARS1, PFDN4, CCNG2, PC, FAM13A, PPP1R3C, CSTPP1, RBPJ, GSE1, INSIG2, ZSWIM4, SLC2A3, EVX1, INHA, MAPK6, OXSM, AGPAT5, RUNX1, CHD2, ACOT6,
S100P, LINC00242, POFUT4, CEP15, ANKZF1, DENND1A, ANO6, EVL, BACE2, UBE2E1, LPIN3, ANGPTL4, P2RY2, DSP, MAB21L3, TRIM37, FBL, FOXO1, NUP58, TLE1, SCYL1, WDR54, NCOA5, ZNF572, CITED2,
IGFBP3, PRDM1, ALKBH5, NCOR2, PDK1, RAN, CCN6, QSOX1, NDRG1, RAI14, DYRK1B, WDR5B, KCTD15, MICALL2, TRAM2, TRIM33, RIPOR3, PGAM1, SLC35E1, GTF2IRD2B, COX20, GADD45B, MTFP1, PNRC1, MIDEAS,
ITFG2, MGAT5, C8orf58, MIF, FBXW7, GUK1, BHLHE41, PSMD6, ST8SIA6, UBC, RASSF7, MYL4, SOS1, PFKP

Set: HIF1A
hypoxia inducible factor 1, alpha subunit (basic helix-loop-helix transcription factor). This gene encodes the alpha subunit of transcription factor hypoxia-inducible factor-1 (HIF-1), which is a heterodimer composed of an alpha and a beta subunit. HIF-1 functions as a master regulator of cellular and systemic homeostatic response to hypoxia by activating transcription of many genes, including those involved in energy metabolism, angiogenesis, apoptosis, and other genes whose protein products increase oxygen delivery or facilitate metabolic adaptation to hypoxia. HIF-1 thus plays an essential role in embryonic vascularization, tumor angiogenesis and pathophysiology of ischemic disease. Alternatively spliced transcript variants encoding different isoforms have been identified for this gene. [provided by RefSeq, Jul 2011] (NCBI Entrez Gene Database, 3091)
Link: http://www.ncbi.nlm.nih.gov/gene/3091
